# Lymphoma_Jenner03_44genes_2

Organism: Homo sapiens
Source: GeneSigDB
Tissue: Lymphoma
Study organism: Human
Platform: Custom cDNA Array
Source paper: PMID 12925741, Figure121

Fig. 12.ÿDetail of the central portion of the PEL cluster. These genes are overexpressed in PEL cells (orange) and malignant plasma cells (red). Genes whose products have a role in ER or Golgi function  vesicle trafficking  or ER stress response pathways are highlighted in red.

Genes (35):
- CD59 (CD59 molecule (CD59 blood group))
- MVP (major vault protein)
- FOLR2 (folate receptor beta)
- DNAH9 (dynein axonemal heavy chain 9)
- IRF4 (interferon regulatory factor 4)
- ERP29 (endoplasmic reticulum protein 29)
- TFRC (transferrin receptor)
- IRF3 (interferon regulatory factor 3)
- HARS1 (histidyl-tRNA synthetase 1)
- EIF2B1 (eukaryotic translation initiation factor 2B subunit alpha)
- APOBEC3B (apolipoprotein B mRNA editing enzyme catalytic subunit 3B)
- CFLAR (CASP8 and FADD like apoptosis regulator)
- MYL4 (myosin light chain 4)
- GBP1 (guanylate binding protein 1)
- P4HA1 (prolyl 4-hydroxylase subunit alpha 1)
- ATOX1 (antioxidant 1 copper chaperone)
- STARD3 (StAR related lipid transfer domain containing 3)
- SKIC2 (SKI2 subunit of superkiller complex)
- RAB11B (RAB11B, member RAS oncogene family)
- FLOT2 (flotillin 2)
- GLDC (glycine decarboxylase)
- CASP3 (caspase 3)
- IL2RB (interleukin 2 receptor subunit beta)
- EMP3 (epithelial membrane protein 3 (MAM blood group))
- LGALS3 (galectin 3)
- ANXA7 (annexin A7)
- UBE2H (ubiquitin conjugating enzyme E2 H)
- GTF2F1 (general transcription factor IIF subunit 1)
- NPC1 (NPC intracellular cholesterol transporter 1)
- COX6C (cytochrome c oxidase subunit 6C)
- KRT18 (keratin 18)
- SELENOW (selenoprotein W)
- LY6E (lymphocyte antigen 6 family member E)
- ACVR1 (activin A receptor type 1)
- S100A11 (S100 calcium binding protein A11)
